microRNA set: MAN2B2
Species: Homo sapiens
Database: miEAA, miRTarBase mature

microRNAs (49):
hsa-miR-106a-5p, hsa-miR-106b-5p, hsa-miR-124-3p, hsa-miR-150-5p, hsa-miR-17-5p, hsa-miR-185-3p, hsa-miR-186-3p, hsa-miR-20a-5p, hsa-miR-20b-5p, hsa-miR-302a-3p, hsa-miR-302b-3p, hsa-miR-302c-3p, hsa-miR-302d-3p, hsa-miR-302e, hsa-miR-3652, hsa-miR-3714, hsa-miR-372-3p, hsa-miR-373-3p, hsa-miR-3910, hsa-miR-4283, hsa-miR-4430, hsa-miR-4489, hsa-miR-4492, hsa-miR-4498, hsa-miR-4667-5p,
hsa-miR-4680-5p, hsa-miR-4700-5p, hsa-miR-4731-5p, hsa-miR-5001-5p, hsa-miR-506-3p, hsa-miR-5089-5p, hsa-miR-512-3p, hsa-miR-519d-3p, hsa-miR-520a-3p, hsa-miR-520b-3p, hsa-miR-520c-3p, hsa-miR-520d-3p, hsa-miR-520e-3p, hsa-miR-520g-3p, hsa-miR-520h, hsa-miR-526b-3p, hsa-miR-5589-5p, hsa-miR-619-5p, hsa-miR-637, hsa-miR-6506-5p, hsa-miR-7155-5p, hsa-miR-762, hsa-miR-8089, hsa-miR-93-5p
